Organism: Xenopus laevis
Source: Gene Ontology annotations
Aspect: molecular function
Evidence codes: IEA electronic annotation

Genes annotated directly: enables, IEA (4):
- nsd3.L (nuclear receptor binding SET domain protein 3 L homeolog)
- nsd1.S (nuclear receptor binding SET domain protein 1 S homeolog)
- nsd1.L (nuclear receptor binding SET domain protein 1 L homeolog)
- nsd2.L (nuclear receptor binding SET domain protein 2 L homeolog)

GO term: histone H3K36 dimethyltransferase activity
Catalysis of the reaction: L-lysyl36-[histone H3] + 2 S-adenosyl-L-methionine = 2 H+ + N6,N6-dimethyl-L-lysyl36-[histone H3] + 2 S-adenosyl-L-homocysteine. This reaction is the successive addition of two methyl groups to the lysine residue at position 36 of histone H3, producing histone H3K36me2.
Identifier: GO:0140954
Synonyms: histone H3K36 dimethylase activity; histone H3K36 mono/dimethylase activity; histone lysine N-dimethyltransferase activity (H3-K36 specific)
Parent terms: is a histone H3K36 methyltransferase activity
